Organism: Homo sapiens
Source: Harmonizome dataset GO Molecular Function Annotations 2025
Set type: molecular function
Association: gene-molecular function associations from curated gene annotations
Measurement: association by literature curation

Genes (11):
CCT8L2, KCNMA1, KCNMB1, KCNMB3, KCNMB4, KCNN1, KCNN2, KCNN3, KCNN4, KCNU1, PKD2L1

Gene list: calcium-activated potassium channel activity
Catalysis of the calcium concentration-regulatable energy-independent passage of potassium ions across a lipid bilayer down a concentration gradient. (Gene Ontology, GO_0015269)
Link: http://amigo.geneontology.org/amigo/term/GO:0015269
